pterin-4 alpha-carbinolamine dehydratase 1 deficiency
Homo sapiens, GenCC gene-disease validity submissions

Identifier: MONDO:0009908

Genes (1):
- PCBD1 (pterin-4 alpha-carbinolamine dehydratase 1): moderate (autosomal recessive, Ambry Genetics); definitive (autosomal recessive, ClinGen) PMID:8352282 PMID:9585615; strong (autosomal recessive, Genomics England PanelApp); strong (autosomal recessive, Labcorp Genetics (formerly Invitae)) PMID:264070 PMID:958615; 3 more
